Gene set: BL475 (AHCTF1)
Species: Homo sapiens
Database: Harmonizome dataset NURSA Protein Complexes
Set type: protein complex
Association: protein-protein complex associations by identification of protein in complex recovered using IP-MS
Measurement: protein complex by immuno-precipitation followed by mass spectrometry

Genes (316):
NUP98, WDR91, CCAR2, PCMT1, SLC25A5, YBX1, RIF1, MDC1, CCAR1, RNF213, LAS1L, KIFC1, NCKAP5L, RPL37A, SMC4, TPR, FLNA, UBA1, IPO7, DYDC1, NOP56, HDLBP, DSG1, WDR36, TCOF1,
RFC2, CCT3, CCT4, KIF22, DNM1L, SF3B3, GAPVD1, GANAB, NAT10, AARS1, ABCF1, ARID2, POLR1B, DNAH11, NUP107, RPS8, ATP5F1A, DDX39A, IQGAP1, RBM25, CEP170, EHD4, DSP, SMC3, KPNB1,
ATP5F1B, ELAVL1, STAT3, RBM15, PDIA4, NUP153, DIAPH1, EIF4A1, DYNC1H1, ZC3H11A, PBRM1, XRCC5, MKI67, RDX, HSD17B4, TUBA4A, CDC5L, U2AF1, CALR, ARFGAP2, VIM, HSPH1, DGKQ, PRDX1, POLR2E,
KHDRBS3, OXSR1, PLEKHM1P1, NUP133, PTPN11, AKAP8L, NOLC1, FLNB, PCBP1, SMARCE1, ORC3, TOP2B, HNRNPM, DDX5, ATP5F1C, SEPTIN9, AIFM1, MYBBP1A, RPL14, UBXN7, WTAP, NUCLEOLIN, TAF10, ELOA, EFTUD2,
ELF1, DDB1, NUP85, NUP160, FASN, SUPT16H, CFL1, EEF2, SART1, RUVBL2, PPP1CB, TUBA1B, HSPA5, EPRS1, GCN1, MAD1L1, MEN1, ESRP2, TRIP13, APOL1, G6PD, TRIM28, PLOD1, CLASP2, RFC3,
RBBP5, FLG, PRPF19, CAP1, CLTC, HSPA9, UQCRC2, DDX19A, EIF3G, EZR, HADHA, TUBB4B, SSB, KIF14, MCM2, NUP43, AHCTF1, CPS1, DDX3Y, COPA, SMARCA1, TARDBP, EIF5B, PWP2, SFPQ,
PLOD3, HTATSF1, MIDEAS, PCBP2, MATR3, HSPB1, ALDOA, HLTF, MCM4, DDX55, EXOSC6, MSH6, CBX8, NMNAT1, PARP1, RFC4, GTF2H3, NUP155, SUPT5H, RPA1, GATAD2B, RBMXL1, HNRNPL, HSP90AA1, CCT2,
TOP1, HSPA8, EEF1G, HNRNPK, ACLY, ANXA2, RFC5, KHSRP, GAPDH, HDAC1, PFKP, FIP1L1, SEPTIN10, ANLN, HSD17B10, NUSAP1, HSP90AB1, PRPF6, RBBP4, CCDC25, RPL7, CDC73, NUMA1, LMNA, U2AF2,
HNRNPF, HNRNPU, EIF4A3, KPNA1, SMARCC2, RPL13, PTBP1, ARHGEF2, SNRPB, IPO4, PKM, GTF2I, SYMPK, MRE11, GTF3C5, FUBP1, CCT8, DHX9, CCT6A, CCT5, TRIM21, YWHAZ, PDS5A, RANBP2, DDX21,
TKT, LIG3, TUBB, HSPA1A, IPO5, SMARCA5, DNM2, NUP37, GEMIN5, RPRD2, HSP90B1, WDR5, HSPD1, UBE4A, PSMC3IP, FHL3, RANGAP1, COIL, LDHA, TAF6, KIF2C, HYOU1, MTA2, NACC1, DMAP1,
MTHFD1, SNRNP200, RUVBL1, NSUN5, EPPK1, MSN, PAK2, RAD50, PKP3, HRNR, UBC, EEF1A1, DKC1, NDRG1, NASP, POLR1A, XRCC6, GTF3C1, IRX4, VCP, CYB5R1, EIF3D, RPS4X, PFAS, VARS1,
MFAP1, POLR1C, ETF1, EIF3A, BLM, RTN4, ACTB, SLC25A6, DDIT4, SEH1L, PRPF8, MAGED2, SYDE1, DCD, SMARCA4, AAR2, PRDX6, HUWE1, XPO1, TCP1, HCFC1, RACGAP1, DIDO1, CPSF1, CCT7,
CRBN, ENO1, PLEC, PHB1, TOP2A, DDX46, DHX15, POLDIP3, SNRPA, SAP130, TBL3, YWHAE, ASS1, NELFB, BAG2, KIF23
